Organism: Mus musculus
Source: miEAA, miRPathDB GO Biological process mature

microRNAs (2):
- mmu-miR-142a-5p
- mmu-miR-186-5p

microRNA set: water homeostasis
